Organism: Candida tropicalis MYA-3404
Source: Gene Ontology annotations
Aspect: biological process
Evidence codes: IEA electronic annotation

Genes annotated directly: acts upstream of or within, IEA (4):
- CSC25 (Ras family guanine nucleotide exchange factor)
- CYR1 (adenylate cyclase)
- TPK1 (cAMP-dependent protein kinase catalytic subunit TPK1)
- TPK2 (cAMP-dependent protein kinase catalytic subunit)

Further genes annotated to more specific terms (2):
- CTRG_03353 (uncharacterized protein)
- CTRG_01910 (uncharacterized protein)

GO term: regulation of secretion
Any process that modulates the frequency, rate or extent of the controlled release of a substance from a cell or a tissue.
Identifier: GO:0051046
Parent terms: is a regulation of transport
Regulates: regulates secretion
Child terms with annotated genes: positive regulation of secretion (1); negative regulation of secretion (1); regulation of secretion by cell (2)
